Basophil:Umbilical Cord Blood
Homo sapiens, Enrichr library CellMarker Augmented 2021

Set type: marker genes of a cell type
Resource: http://biocc.hrbmu.edu.cn/CellMarker/

Genes (99):
AIF1, AOAH, APOBR, ARHGAP15, ARHGAP25, ARHGAP30, ARHGAP9, BIN2, C11orf21, CCR2, CCR5, CD2, CD244, CD300A, CD3D, CD3E, CD48, CD52, CD53, CD69, CD84, CD96, CR1, CSF2RB, CTSS,
CYTH4, CYTIP, DOCK8, DOK2, DPEP2, ENPP3, EVI2B, FCGR2B, FCGR3A, FGL2, GBP5, GIMAP1, GIMAP2, GIMAP5, GIMAP6, GIMAP7, GMFG, GPR174, GPR183, GPR65, GRAP2, GVINP1, GZMA, HCLS1, IGHM,
IKZF1, IL10RA, IL16, IL18RAP, IL2RG, ITGAL, ITGB2, JAML, KLHL6, KLRB1, LAIR1, LAPTM5, LCP1, LCP2, LST1, LYZ, MPEG1, MS4A6A, MYO1F, MYO1G, NCF4, NCKAP1L, NKG7, NLRC3, PARVG,
PIK3CG, PLEK, PRF1, PTPN7, PTPRC, RASAL3, RCSD1, RNASE6, SAMSN1, SASH3, SLA, SLAMF1, SLAMF6, SNX20, SPI1, SPN, STAP1, TAGAP, TMC8, TRAF3IP3, TRBC1, TYROBP, UBASH3A, VNN2
